spastic tetraplegia, thin corpus callosum, and progressive microcephaly
Caenorhabditis elegans, Alliance of Genome Resources disease annotations

An autosomal recessive intellectual developmental disorder characterized by neonatal or infantile onset of spastic tetraplegia, thin corpus callosum, progressive microcephaly, and severely impaired global development that has material basis in homozygous or compound heterozygous mutation in the SLC1A4 gene on chromosome 2p14.

Identifier: DOID:0070537
Synonyms: SLC1A4-related condition; SPASTIC TETRAPLEGIA-THIN CORPUS CALLOSUM-PROGRESSIVE POSTNATAL MICROCEPHALY SYNDROME; SPATCCM
Parent terms: is a autosomal recessive intellectual developmental disorder; is a microcephaly; is a hereditary spastic paraplegia; is a Agenesis of Corpus Callosum
Evidence codes: IEA electronic annotation

Associated genes (1):
- glt-4 (Amino acid transporter;Putative sodium-dependent excitatory amino acid transporter glt-4): implicated via orthology, IEA based on SLC1A4 (Hsa), Slc1a4 (Mmu)
